# axonal growth cone (GO:0044295)

Organism: Rattus norvegicus
Source: miEAA, GO Annotations indirect mature

microRNAs (6):
- rno-miR-1-3p
- rno-miR-128-3p
- rno-miR-134-5p
- rno-miR-146a-5p
- rno-miR-21-5p
- rno-miR-93-5p
